Disease: congenital stationary night blindness 1G
Species: Homo sapiens
Database: GenCC gene-disease validity submissions
Identifier: MONDO:0014614

Genes (1):
- GNAT1 (G protein subunit alpha transducin 1): limited (autosomal recessive, G2P) PMID:22190596; strong (autosomal recessive, PanelApp Australia) PMID:8673138 PMID:11095744
